Organism: Xenopus laevis
Source: Xenbase phenotype annotations

Genes whose perturbation gives this phenotype (3):
- ras-dva1.S (ras-related protein ras-dva S homeolog): morpholino injection PMID:16670431
- asxl3.L (ASXL transcriptional regulator 3 L homeolog): morpholino injection PMID:32132929
- ras-dva1.L (ras-related protein ras-dva L homeolog): morpholino injection PMID:16670431

Phenotype: abnormal chondrocranium
Abnormality of chondrocranium.
Identifier: XPO:0100049
Synonyms: abnormality of chondrocranium
